Organism: Bos taurus
Source: Gene Ontology annotations
Aspect: molecular function
Evidence codes: IBA biological aspect of ancestor; IEA electronic annotation

Genes annotated directly (4):
- VEGFB: enables, IBA
- VEGFA: enables, IBA
- PGF (placental growth factor): enables, IBA
- PIR (pirin): enables, IEA

Further genes annotated to more specific terms (6):
GREM1, VEGFC, CCDC88A, CDH5, PDCL3, CADM4

GO term: vascular endothelial growth factor receptor binding
Binding to a vascular endothelial growth factor receptor.
Identifier: GO:0005172
Synonyms: VEGF receptor binding; VEGFR binding
Parent terms: is a cytokine receptor binding; is a growth factor receptor binding
Child terms with annotated genes: vascular endothelial growth factor receptor 1 binding (1); vascular endothelial growth factor receptor 2 binding (5); vascular endothelial growth factor receptor 3 binding (1)
